GO term: deacetylase activity
Species: Sus scrofa
Database: Gene Ontology annotations
Description: Catalysis of the hydrolysis of an acetyl group from a substrate molecule.
Identifier: GO:0019213
Parent terms: is a deacylase activity
Child terms with annotated genes: N-acetylglucosaminylphosphatidylinositol deacetylase activity (1); N-acetylglucosamine-6-phosphate deacetylase activity (1); protein lysine deacetylase activity (21); N-acetylglucosamine deacetylase activity (2); O-acetyl-ADP-ribose deacetylase activity (2); heparan sulfate N-deacetylase activity (2)
Aspect: molecular function
Evidence codes: IBA biological aspect of ancestor; IEA electronic annotation

Genes annotated directly (1):
- YDJC (YdjC chitooligosaccharide deacetylase homolog): enables, IBA

Genes annotated directly: enables, IEA (7):
MACROD1 HDAC2 NDST1 LOC100623616 MACROD2 HDAC6 HDAC1

Genes annotated directly: enables, IBA; IEA (4):
- HDAC10 (histone deacetylase 10)
- NDST2 (N-deacetylase and N-sulfotransferase 2)
- NDST3 (N-deacetylase and N-sulfotransferase 3)
- NDST4 (N-deacetylase and N-sulfotransferase 4)

Further genes annotated to more specific terms (21):
- SIRT3 (sirtuin 3)
- MTA2 (metastasis associated 1 family member 2)
- AMDHD2 (amidohydrolase domain containing 2)
- PIGL (phosphatidylinositol glycan anchor biosynthesis class L)
- HDAC7 (histone deacetylase 7)
- ADPRS (ADP-ribosylserine hydrolase)
- MIER1 (MIER1 transcriptional regulator)
- OARD1 (O-acyl-ADP-ribose deacylase 1)
- SIRT1 (sirtuin 1)
- HDAC8 (histone deacetylase 8)
- HDAC9 (histone deacetylase 9)
- SIRT2 (sirtuin 2)
- SIRT4 (sirtuin 4)
- SIRT6 (sirtuin 6)
- SIRT5 (sirtuin 5)
- HDAC3 (histone deacetylase 3)
- HDAC5 (histone deacetylase 5)
- MIER2 (MIER family member 2)
- SIRT7 (sirtuin 7)
- HDAC4 (histone deacetylase 4)
- HDAC11 (histone deacetylase 11)
